# choline O-acetyltransferase activity

Organism: Homo sapiens
Source: Gene Ontology annotations
Aspect: molecular function
Evidence codes: EXP inferred from experiment; IBA biological aspect of ancestor; IEA electronic annotation; TAS traceable author statement

Catalysis of the reaction: acetyl-CoA + choline = acetylcholine + CoA.

Genes annotated directly (1):
- CHAT (choline O-acetyltransferase): enables, EXP PMID:17144655; TAS; IEA; IBA

Identifier: GO:0004102
Parent terms: is a O-acetyltransferase activity
